Organism: Homo sapiens
Source: Enrichr library Rare Diseases AutoRIF ARCHS4 Predictions
Set type: genes associated with a disease
Resource: https://amp.pharm.mssm.edu/geneshot/

Genes (200):
MAP4, CREB3L1, PARVA, SURF4, PRRC2A, CARM1, CNOT12, EMILIN1, CLIC4, PLXNA1, SCAF1, TEAD1, FKBP9, ARHGEF17, CDC42BPB, SKI, LZTS2, RHBDF1, ANGPTL2, TAGLN, ITGB5, PRRX1, RAD23B, CD248, PXDN,
PTK7, GANAB, MEGF8, GPC1, AKT1, ADAMTS7, RCN3, LOXL1, CALU, SPARC, SEC61A1, FKBP10, ITGB1, ADGRA2, ATRN, MFGE8, EFEMP2, INTS1, NOMO1, IGFBP4, DAG1, KIRREL1, TAOK2, AFAP1, ACTN4,
TPM4, TEAD3, COL5A1, GTF3C1, CTNNA1, PDGFRB, PLCG1, EVC, NCOR2, SASH1, MRC2, CLMP, ADAMTS2, NIBAN2, INPPL1, PTPRK, TMEM184B, KIF1C, DDR2, FBLN2, KDM5C, MYL9, CTNND1, OSMR, LTBP1,
HUWE1, EPHB4, COL6A2, SLC39A7, PTMS, LOXL2, LTBP2, GALNT2, CD276, CCN2, CHPF, RAI14, PLXNB2, IRS1, CCN1, SUPT6H, GNG12, COL18A1, ACTN1, LRP5, EIF4G1, NDST1, FERMT2, WWC2, CRTAP,
SYDE1, COL1A2, GAS6, NFE2L1, LRP1, TSPAN9, MARVELD1, PCOLCE, PRRC2B, HDLBP, NFATC4, MMP2, SH3BP4, CDH11, HEG1, FBN1, COL6A3, NACC1, COL1A1, KANK2, GCN1, PLOD1, ATN1, UBFD1, MPRIP,
TTYH3, MXRA8, CRIM1, SCARF2, AFF4, LAMB2, FLNA, TRRAP, P3H3, MYO1C, YAP1, COL5A2, CCDC80, RRBP1, FN1, SELENON, PRPF8, DOCK1, FAM168B, FSTL1, APP, MYO1B, POFUT2, CHPF2, MYH9,
SERPINH1, LMNB2, ARHGAP35, CCND1, FRMD6, SHC1, TIMP2, JCAD, LAMB1, ZC3H7B, VCL, CALD1, MYOF, GPR107, ANKRD52, NID1, CKAP4, CD151, TRAM2, AP3D1, STC2, HNRNPUL1, SNX33, SH3PXD2B, EHD2,
EPB41L2, SLC4A2, BCL9L, TRIO, SH3PXD2A, COL6A1, ANTXR1, CDC42EP1, ZDHHC5, COL4A2, AMOTL1, BCAR1, ABL1, DVL3, LAMC1, COL12A1, ERF, RAB11FIP5, EXT1, VASN, CAVIN1, KHSRP, COL16A1, PTPN23, SLC12A4

Gene set: Craniofacial and skeletal defects
